IGFBP3 (Homo sapiens): relations recorded in curated interaction databases

IGFBP3 interacts with ACTB (BioGRID) [PMID 30725116]; ADAM12 (BioGRID/HPRD) [PMID 10849447, 11095942]; AURKA (IntAct/BioGRID) [PMID 24412244]; BMPR1A (IntAct/BioGRID) [PMID 24412244]; BUB1 (IntAct/BioGRID) [PMID 24412244]; CAV1 (HPRD) [PMID 14576164]; CCND1 (IntAct/BioGRID) [PMID 24412244]; CD44 (IntAct/BioGRID/HPRD) [PMID 12127836, 30184438]; COL1A1 (BioGRID/HPRD) [PMID 12735930]; CSNK2A1 (HPRD) [PMID 10650937]; CTDSP1 (BioGRID) [PMID 33961781]; CTSD (HPRD) [PMID 9275067]; CTSG (HPRD) [PMID 10512690]; CTSL (HPRD) [PMID 11801256]; EGFR (IntAct) [PMID 23178489]; F2 (HPRD) [PMID 8843739]; FAM20C (IntAct) [PMID 26091039]; FARP1 (HPRD) [PMID 16169070]; FBXW7 (IntAct/BioGRID) [PMID 24412244]; FN1 (BioGRID/HPRD) [PMID 11344214, 12127836]; FSBP (BioGRID) [PMID 24412244]; GPI (HPRD) [PMID 15059907]; GTF3C1 (IntAct/BioGRID/HPRD) [PMID 16169070]; H2AC12 (BioGRID) [PMID 30725116]; H4C1 (BioGRID) [PMID 30725116].
IGFBP3 interacts with H4C11 (BioGRID) [PMID 30725116]; H4C12 (BioGRID) [PMID 30725116]; H4C13 (BioGRID) [PMID 30725116]; H4C14 (BioGRID) [PMID 30725116]; H4C15 (BioGRID) [PMID 30725116]; H4C16 (BioGRID) [PMID 30725116]; H4C2 (BioGRID) [PMID 30725116]; H4C3 (BioGRID) [PMID 30725116]; H4C4 (BioGRID) [PMID 30725116]; H4C5 (BioGRID) [PMID 30725116]; H4C6 (BioGRID) [PMID 30725116]; H4C8 (BioGRID) [PMID 30725116]; H4C9 (BioGRID) [PMID 30725116]; HMGN2 (BioGRID) [PMID 30725116]; HNRNPA2B1 (BioGRID) [PMID 30725116]; IGF1 (BIND/IntAct/DIP/BioGRID/HPRD) [PMID 1383255, 9446566, 9497324, 10226805, 10407151, 10823924 and 5 more]; IGF1R (BioGRID/HPRD) [PMID 9389554]; IGF2 (BIND/IntAct/DIP/BioGRID/HPRD) [PMID 9446566, 9497324, 10407151, 11600567, 11749962, 22578544]; IGFALS (BioGRID/HPRD) [PMID 9446566, 9497324]; IGFBP2 (HPRD) [PMID 12810534]; IGFBP5 (HPRD) [PMID 12810534]; KAT5 (IntAct) [PMID 32814053]; KLK3 (HPRD) [PMID 10218588]; KLKB1 (HPRD) [PMID 10226805]; KPNB1 (HPRD) [PMID 10811646].
IGFBP3 interacts with KRAS (IntAct/BioGRID) [PMID 24412244]; KRT19 (BioGRID) [PMID 30725116]; KRT7 (BioGRID) [PMID 30725116]; KRT8 (BioGRID) [PMID 30725116]; LMO3 (IntAct) [PMID 32814053]; LRP2 (BioGRID) [PMID 33961781]; LTBP1 (BioGRID/HPRD) [PMID 12962157]; MLH3 (IntAct/BioGRID) [PMID 24412244]; MMP1 (HPRD) [PMID 7523391]; MMP2 (HPRD) [PMID 7523391]; MMP3 (HPRD) [PMID 7523391]; MT-RNR2 (IntAct/HPRD) [PMID 14561895, 30184438]; MTMR1 (BioGRID) [PMID 33961781]; MYC (BioGRID) [PMID 35013218]; NBR1 (BioGRID) [PMID 33961781]; NONO (BioGRID) [PMID 30725116]; PAPPA2 (BioGRID) [PMID 11264294]; PLG (BioGRID/HPRD) [PMID 7538844, 9688635]; POLA2 (IntAct/BioGRID) [PMID 16169070]; PPARG (BioGRID) [PMID 25449421]; PRKCA (IntAct) [PMID 32814053]; PRKDC (IntAct) [PMID 23178489]; RAD54B (IntAct/BioGRID) [PMID 24412244]; RASA4 (HPRD) [PMID 11264294]; RXRA (BioGRID/HPRD) [PMID 10874028].
IGFBP3 interacts with SBF1 (BioGRID) [PMID 33961781]; SETDB1 (IntAct) [PMID 32814053]; SFPQ (BioGRID) [PMID 30725116]; STK11 (IntAct/BioGRID) [PMID 24412244]; STK26 (IntAct/BioGRID) [PMID 32707033]; TF (BioGRID/HPRD) [PMID 11297622, 11749962]; TGS1 (BioGRID) [PMID 33961781]; TMEM219 (IntAct) [PMID 20353938]; TRIM52 (BioGRID) [PMID 35676608]; TRIM52-AS1 (BioGRID) [PMID 35676608]; VTN (HPRD) [PMID 12810534]; YWHAG (IntAct) [PMID 32814053].
IGFBP3 is in a complex with IGF1 (CORUM) [PMID 9795367, 16818181]; IGFALS (CORUM) [PMID 9795367].